# PMC5364060-NIHMS808256-supplement-supp table1.xlsx-ES Pathway Up - Genes-IL2 Stat5 Signaling

Organism: Homo sapiens
Source: Enrichr library Rummagene signatures
Set type: gene sets mined from supplementary tables of open-access papers
Resource: https://rummagene.com/

Labelled up (39):
- ADAM19 (ADAM metallopeptidase domain 19)
- AHCY (adenosylhomocysteinase)
- AHNAK (AHNAK nucleoprotein)
- BCL2L1 (BCL2 like 1)
- BMPR2 (bone morphogenetic protein receptor type 2)
- CASP3 (caspase 3)
- CCND3 (cyclin D3)
- CCNE1 (cyclin E1)
- CD81 (CD81 molecule)
- CDC6 (cell division cycle 6)
- CDCP1 (CUB domain containing protein 1)
- COL6A1 (collagen type VI alpha 1 chain)
- DHRS3 (dehydrogenase/reductase 3)
- ENPP1 (ectonucleotide pyrophosphatase/phosphodiesterase 1)
- FAH (fumarylacetoacetate hydrolase)
- GPX4 (glutathione peroxidase 4)
- HIPK2 (homeodomain interacting protein kinase 2)
- HUWE1 (HECT, UBA and WWE domain containing E3 ubiquitin protein ligase 1)
- IFITM2 (interferon induced transmembrane protein 2)
- IFITM3 (interferon induced transmembrane protein 3)
- IGF1R (insulin like growth factor 1 receptor)
- IGF2R (insulin like growth factor 2 receptor)
- IRF6 (interferon regulatory factor 6)
- KLF6 (KLF transcription factor 6)
- LRRC8C (leucine rich repeat containing 8 VRAC subunit C)
- MAP3K8 (mitogen-activated protein kinase kinase kinase 8)
- MYO1C (myosin IC)
- MYO1E (myosin IE)
- NDRG1 (N-myc downstream regulated 1)
- NFIL3 (nuclear factor, interleukin 3 regulated)
- PHTF2 (putative homeodomain transcription factor 2)
- PRAF2 (PRA1 domain family member 2)
- PRKCH (protein kinase C eta)
- RRAGD (Ras related GTP binding D)
- SHE (Src homology 2 domain containing E)
- SPRY4 (sprouty RTK signaling antagonist 4)
- SYNGR2 (synaptogyrin 2)
- TNFSF11 (TNF superfamily member 11)
- UCK2 (uridine-cytidine kinase 2)

Study: PMC5364060
